microRNA set: meiotic spindle assembly checkpoint signaling (GO:0033316)
Species: Mus musculus
Database: miEAA, GO Annotations indirect mature

microRNAs (3):
mmu-miR-1936, mmu-miR-5101, mmu-miR-669b-5p
